negative regulation of leukocyte mediated immunity
Homo sapiens, Harmonizome dataset GO Biological Process Annotations 2015

Any process that stops, prevents, or reduces the frequency, rate, or extent of leukocyte mediated immunity. (Gene Ontology, GO_0002704)

Link: http://amigo.geneontology.org/amigo/term/GO:0002704
Set type: biological process

Genes (33):
NOD2, ABR, MICA, FOXP3, SERPINB9, BCR, C4BPB, BST2, RABGEF1, BCL6, HLA-E, PTPRC, PTPN6, FOXF1, CD300A, IL20RB, ARRB2, FOXJ1, C4BPA, IFNA2, IFNB1, NDFIP1, LILRB1, CR1, VSIR,
JAK3, HMOX1, PPP3CB, IL7R, THOC1, XCL1, SERPINB4, CCR2
